Organism: Sus scrofa
Source: Gene Ontology annotations
Aspect: molecular function
Evidence codes: IBA biological aspect of ancestor; IEA electronic annotation

Genes annotated directly (1):
- ADI1: enables, IEA; IBA

GO term: acireductone dioxygenase [iron(II)-requiring] activity
Catalysis of the reaction: 1,2-dihydroxy-5-(methylthio)pent-1-en-3-one + O2 = 4-methylthio-2-oxobutanoate + formate + H+.
Identifier: GO:0010309
Synonyms: 1,2-dihydroxy-3-keto-5-methylthiopentene dioxygenase activity; acireductone dioxygenase (Fe2+-requiring) activity
Parent terms: is a oxidoreductase activity, acting on single donors with incorporation of molecular oxygen, incorporation of two atoms of oxygen
